Organism: Homo sapiens
Source: miEAA, miRTarBase mature

microRNAs (64):
hsa-miR-1250-3p, hsa-miR-4263, hsa-miR-455-3p, hsa-miR-548t-5p, hsa-miR-548e-5p, hsa-miR-375-3p, hsa-miR-20b-5p, hsa-miR-15a-5p, hsa-miR-92b-3p, hsa-miR-511-3p, hsa-miR-223-5p, hsa-miR-487a-5p, hsa-miR-6838-5p, hsa-miR-337-3p, hsa-miR-568, hsa-miR-487b-5p, hsa-miR-26b-5p, hsa-miR-20a-5p, hsa-miR-1277-5p, hsa-miR-656-3p, hsa-miR-8485, hsa-miR-129-5p, hsa-miR-15b-5p, hsa-miR-195-5p, hsa-miR-3924,
hsa-miR-148b-5p, hsa-miR-4789-5p, hsa-miR-190a-3p, hsa-miR-6079, hsa-miR-183-5p, hsa-miR-483-3p, hsa-miR-7-5p, hsa-miR-1276, hsa-miR-16-5p, hsa-miR-193b-5p, hsa-miR-4789-3p, hsa-miR-153-5p, hsa-miR-6874-3p, hsa-miR-4774-5p, hsa-miR-548az-5p, hsa-miR-4783-5p, hsa-miR-18b-5p, hsa-miR-8074, hsa-miR-18a-5p, hsa-miR-4490, hsa-miR-497-5p, hsa-miR-4735-3p, hsa-miR-377-3p, hsa-miR-4311, hsa-miR-6077,
hsa-miR-548p, hsa-miR-885-3p, hsa-miR-342-3p, hsa-miR-545-3p, hsa-miR-5584-3p, hsa-miR-8055, hsa-miR-876-3p, hsa-miR-424-5p, hsa-miR-3168, hsa-miR-3124-3p, hsa-miR-302f, hsa-miR-4521, hsa-miR-583, hsa-miR-5011-5p

microRNA set: CRIM1
